Organism: Xenopus tropicalis
Source: Alliance of Genome Resources disease annotations
Evidence codes: IEA electronic annotation

Associated genes (1):
- prss56 (serine protease 56): implicated via orthology, IEA based on PRSS56 (Hsa), Prss56 (Mmu)

Disease: isolated microphthalmia 6
An isolated microphthalmia characterized by autosomal recessive inheritance reduction in eye size that is restricted to the posterior segment of the eye, extreme hyperopia, and short axial length that has material basis in homozygous or compound heterozygous mutation in the PRSS56 gene on chromosome 2q37.
Identifier: DOID:0060835
Synonyms: MCOP6; posterior nonsyndromic microphthalmia; PRSS56-RELATED CONDITION
Parent terms: is a autosomal recessive disease; is a isolated microphthalmia
